# GOBP_SNO_S_RNA_METABOLIC_PROCESS

Organism: Mus musculus
Source: MSigDB 2026.2.Mm, GO biological process

sno(s)RNA metabolic process

Members (16):
- Exosc5 (exosome component 5)
- Exosc3 (exosome component 3)
- Zcchc7 (zinc finger, CCHC domain containing 7)
- Exosc6 (exosome component 6)
- Exosc10 (exosome component 10)
- Tent4b (terminal nucleotidyltransferase 4B)
- Nudt16 (nudix hydrolase 16)
- Parn (poly(A)-specific ribonuclease (deadenylation nuclease))
- Larp7 (La ribonucleoprotein 7, transcriptional regulator)
- Dkc1 (dyskeratosis congenita 1, dyskerin)
- Exosc4 (exosome component 4)
- Nolc1 (nucleolar and coiled-body phosphoprotein 1)
- Fbl (fibrillarin)
- Fbll1 (fibrillarin-like 1)
- Exosc2 (exosome component 2)
- Nudt16l2 (nudix hydrolase 16 like 2)

Exact source: GO:0016074
